# upf1

Organism: Homo sapiens
Source: Harmonizome dataset GeneRIF Biological Term Annotations
Set type: biological term
Association: gene-biological term associations from literature-supported statements describing functions of genes
Measurement: association by literature curation

UPF1 regulator of nonsense transcripts homolog (yeast). This gene encodes a protein that is part of a post-splicing multiprotein complex involved in both mRNA nuclear export and mRNA surveillance. mRNA surveillance detects exported mRNAs with truncated open reading frames and initiates nonsense-mediated mRNA decay (NMD). When translation ends upstream from the last exon-exon junction, this triggers NMD to degrade mRNAs containing premature stop codons. This protein is located only in the cytoplasm. When translation ends, it interacts with the protein that is a functional homolog of yeast Upf2p to trigger mRNA decapping. Use of multiple polyadenylation sites has been noted for this gene. Alternative splicing results in multiple transcript variants. [provided by RefSeq, Jul 2014] (NCBI Entrez Gene Database, 5976)

Genes (20):
- ALOX5 (arachidonate 5-lipoxygenase)
- EIF3E (eukaryotic translation initiation factor 3 subunit E)
- ETF1 (eukaryotic translation termination factor 1)
- FXR1 (FMR1 autosomal homolog 1)
- GSPT1 (G1 to S phase transition 1)
- HNRNPA2B1 (heterogeneous nuclear ribonucleoprotein A2/B1)
- MIR128-1 (microRNA 128-1)
- NCBP1 (nuclear cap binding protein subunit 1)
- PRKDC (protein kinase, DNA-activated, catalytic subunit)
- PTBP3 (polypyrimidine tract binding protein 3)
- SMG1 (SMG1 nonsense mediated mRNA decay associated PI3K related kinase)
- SMG5 (SMG5 nonsense mediated mRNA decay factor)
- SMG6 (SMG6 nonsense mediated mRNA decay factor)
- SMG7 (SMG7 nonsense mediated mRNA decay factor)
- STAU1 (staufen double-stranded RNA binding protein 1)
- STAU2 (staufen double-stranded RNA binding protein 2)
- TPP1 (tripeptidyl peptidase 1)
- UPF1 (UPF1 RNA helicase and ATPase)
- UPF2 (UPF2 regulator of nonsense mediated mRNA decay)
- UPF3B (UPF3B regulator of nonsense mediated mRNA decay)
